Organism: Mus musculus
Source: MouseCyc, ConsensusPathDB

Genes (11):
Alg1 Alg12 Alg13 Alg3 Alg5 Alg6 Dpagt1 Dpm1 ENSMUSG00000116382 Gnptab Pigm

Pathway: dolichyl-diphosphooligosaccharide biosynthesis
